# hercynine absent from cell

Organism: Schizosaccharomyces pombe
Source: PomBase single-locus phenotype annotations

A cell phenotype in which the amount of hercynine (N(alpha),N(alpha),N(alpha)-trimethyl-L-histidine) measured in a cell is too low to detect.

Genes whose perturbation gives this phenotype (1):
- egt1 (ergothioneine biosynthesis protein Egt1): egt1delta (deletion, Substance quantification) PMID:24828577

Identifier: FYPO:0003512
Synonyms: N(alpha),N(alpha),N(alpha)-trimethyl-L-histidine absent from cell
Parent terms: is a substance absent from cell
